Organism: Homo sapiens
Source: Gene Ontology annotations
Aspect: molecular function
Evidence codes: IEA electronic annotation

Genes annotated directly: enables, IEA (5):
ACSM1, ACSM2A, ACSM2B, ACSM3, ACSS3

Further genes annotated to more specific terms (2):
- ACSS1 (acyl-CoA synthetase short chain family member 1)
- ACSS2 (acyl-CoA synthetase short chain family member 2)

GO term: short-chain fatty acid-CoA ligase activity
Catalysis of the reaction: a short-chain fatty acid + ATP + CoA = a short-chain fatty acyl-CoA + AMP + diphosphate. A short-chain fatty acid has an aliphatic tail containing fewer than 6 carbons.
Identifier: GO:0031955
Synonyms: short-chain fatty-acid-CoA ligase activity; short-chain-fatty-acid-CoA ligase activity
Parent terms: is a fatty acid-CoA ligase activity
Child terms with annotated genes: 2-methylbutanoate-CoA ligase activity (1); propionate-CoA ligase activity (4)
